Gene set: flavin adenine dinucleotide binding (GO:0050660)
Species: Caenorhabditis elegans
Database: WormEnrichr library Coexpression Predicted GO Molecular Function 2018
Set type: genes predicted for the term from their co-expression with genes already linked to it

Genes (199):
aat-4, aat-6, abhd-3.2, abt-4, AC3.5, acaa-2, acl-7, aco-2, acox-1.1, acox-1.4, acox-1.6, adk-1, ads-1, alh-1, alh-11, alh-12, alh-3, alh-4, alh-6, alh-9, amt-4, anmt-2, apy-1, aqp-7, aqp-8,
asb-2, asg-2, asp-2, asp-3, asp-5, atad-3, B0303.11, bar-1, bcat-1, best-14, bli-3, C14H10.3, C18B2.5, C26B9.5, C31H5.6, C38H2.2, C45E5.1, cah-4, ceeh-2, cept-1, cest-1.2, cest-2.2, coq-8, cpna-1, cpr-4,
cpr-5, cpt-2, cpz-2, csq-1, ctl-2, ctsa-1.1, ctsa-2, ctsa-3.1, cyp-33C9, cyp-35A2, daf-22, daf-9, dapk-1, dhcr-24, dhs-3, dnpp-1, dpyd-1, ech-5, ech-7, eelo-2, elo-1, elo-2, elo-3, elo-5, elo-6,
eppl-1, etfa-1, exc-15, F09E5.3, F32H5.1, F35C8.5, F56F10.1, fard-1, fat-6, fce-1, fshr-1, fut-1, gba-1, gcp-2.1, gcst-1, ges-1, gfm-1, gldc-1, glt-1, gly-5, gly-8, gob-1, gon-1, gon-2, got-1.2,
gsnl-1, gst-36, gsy-1, gta-1, haao-1, hach-1, haf-4, haf-9, hex-2, him-4, hmit-1.3, hpd-1, hyl-2, inx-15, inx-16, ipgm-1, itr-1, ivd-1, K02F3.2, K12H4.7, kat-1, kcc-1, kcc-2, kin-16, klo-1,
lev-11, ltah-1.2, mca-2, mct-3, mct-4, mdh-1, mop-25.1, mpc-1, mppa-1, mrp-3, mxl-3, nas-37, nduf-9, nhr-8, nhx-2, nhx-8, nkb-3, nuo-5, oatr-1, pbo-4, pck-2, pcp-1, pcp-2, pcp-3, pcp-4,
pept-1, pgp-3, pmt-1, pmt-2, prdh-1, ptc-3, R07E3.1, R09F10.1, rhr-1, sdha-1, sec-23, slc-36.2, sma-10, smd-1, spl-1, srf-3, T16G12.1, tba-4, tdo-2, tnt-2, tpi-1, tps-2, trak-1, tufm-1, ugt-12,
ugt-16, ugt-17, ugt-21, ugt-22, ugt-48, ugt-58, ugt-6, vha-11, vha-12, vha-16, vha-4, vha-5, vha-6, Y16B4A.2, Y32F6A.4, Y32F6B.1, Y47G6A.19, Y47G6A.5, Y7A5A.1, ZC434.9, zip-3, zipt-13, zipt-2.1, zmp-3
